Transcription factor: ZNF487 (zinc finger protein 487)
Species: Homo sapiens
Database: ChEA3, ARCHS4 co-expression library
Content: the 300 genes whose expression follows the factor's most closely across public RNA-seq samples

Co-expressed genes (300):
PPP5D1P, PRADC1P1, TCF23, U2AF2, KIR3DX1, OLA1P3, CFAP69, STMND1, GANAB, SPATA6L, CFAP221, NACC1, FAM227A, CCDC30, LRRC74B, FAM221A, OR7D2, ZNF774, CA5A, HNRNPL, PKD1L2, EFHC1, HCAR1, TRAF7, EIF4G1,
CATIP, MORN3, TMEM105, HDGF, ZNF713, PRPF19, NFE2L1, EFCAB6, NXNL2, ZNF451, NPFFR1, TSLIG3C, PRRC2A, USP5, RAD23B, PCDHB1, ZNF793, ATXN7L3, LRRC59, ZBTB8B, ANKUB1, AP4S1, BLTP2, GNB1, CATSPERG,
RSPH10B, GALR1, P2RX5-TAX1BP3, EEF2, DMAC2L, ZNF674, RSPH10B2, EFCAB11, PCDHA4, TRIM28, ATP1A4, TRIM73, FAM168B, NELFB, LHFPL5, BAG6, MOGS, GTF2IP7, GTF2IRD2, GCN1, MCF2L2, NOP9, UPF1, HNRNPUL1, APH1A,
TMEM266, TAOK2, CCDC122, LRRC36, HDLBP, PCDHGA8, ZNF557, MRPS17P1, ASPA, ARF3, INSL6, CA5B, CLUH, GOLGA2P1, F2RL3, YBX1, CENPB, ACOT11, DCDC1, HNRNPAB, SEC61A1, PRKCSH, IZUMO1, IPO7, POU5F2,
ZNF891, ZNF396, MPV17L, UBTF, KCTD19, KDM5C, STPG1, ADGRD2, SMG5, TOGARAM2, YKT6, RHBG, DAZAP1, SND1, FBXL20, LMNB2, HTN1, SPATA17, PRDM1, NUGGC, CLK4, INPPL1, ZNF99, MOGAT3, KIAA2012,
SZRD1, POLN, ZNF382, CDC42BPB, CARM1, FOXL2NB, TPH2, PDZD7, ZNF556, MLEC, TCEANC2, ZDHHC5, LRRC57, SSRP1, TEX9, TAF1L, EFCAB12, SREBF2, ZNF716, SLC52A1, INTS1, HNRNPUL2-BSCL2, DVL1, USHBP1, PKM,
PDE4C, AKT1, EPPIN, C5AR2, TMEM78, SLFN12L, MYCBPAP, TMC2, IZUMO2, ZNF512B, MAZ, SLC26A8, GTF3C1, P4HB, ANKRD52, MINK1, PES1, RCC2, KPNB1, TMEM213, AGRP, KIF6, HYKK, NCMAP, VARS1,
PEBP1P3, ABCA9, SUPT6H, SBF1, GLIPR1L2, PLEKHD1, SLC36A2, KCNV1, DRC8, FLII, TLCD2, MGAT4B, HIRA, PDE11A, MTA2, RGPD5, SCAF1, ZNF385C, TPTE2P2, ABL1, ISY1-RAB43, WHAMMP3, HNRNPUL2, RILPL1, EYS,
CCDC38, CCDC200, ACTG1P9, AMD1P4, FAAP24, IFT38, ZNF665, INCENP, CEACAM22P, EIF3B, WFDC1, PLCB3, CHMP4B, SPEF2, FAM228B, GSTO2, IGFL4, NLRP12, BCAS4, FBXO48, CFAP92, FBXL19, CYP27C1, CABP4, TMEM67,
ZNF568, NOMO2, CALR, ZBTB3, ACOXL, ZNF843, ZNF383, ZC3H7B, TIGD1, GLYR1, RAB35, PDCD6IPP2, ACBD7, MFN2, PSPN, CIC, ACTN4, BNIP3P37, ARSG, MRLN, FAM47E, EIF4H, CHRM5, CYP46A1, NPAP1,
WDR1, NDE1P2, LARP1, CCDC169, AK9, SNRNP70, SLC24A4, INO80C, CNOT12, ACIN1, MYO1C, NEK5, SLC39A7, SLC30A2, XKR9, SEPTIN14, TRAPPC2, TMEM212, AGO3, UBE2E1, RNF222, CATSPERB, SDF4, LAMP1, SUSD6,
SCRIB, LMNB1, SLC4A2, AKR1B15, MPLKIP, ATP1A1, FBXO24, TMEM116, CFAP74, FBXW10, LRRD1, XPNPEP3, PTPA, MTFMT, IFT22, EML6, NEURL4, LETM2, PCBD2, COX18, SKI, TSPAN10, PLA2G4C, DNAL1, MAS1
